Organism: Gallus gallus
Source: Gene Ontology annotations
Aspect: cellular component
Further genes annotated only to more specific terms: 467
Evidence codes: IEA electronic annotation

Genes annotated directly (2):
- DST (dystonin): located in, IEA
- ODF1 (outer dense fiber of sperm tails 1): located in, IEA

GO term: polymeric cytoskeletal fiber
A component of the cytoskeleton consisting of a homo or heteropolymeric fiber constructed from an indeterminate number of protein subunits.
Identifier: GO:0099513
Parent terms: is a supramolecular fiber; part of cytoskeleton
Child terms with annotated genes: microtubule (239); intermediate filament (156); actin filament (77)
